Urban Schosser Spohn Syndrome
Homo sapiens, Rat Genome Database disease ontology annotations

Identifier: DOID:9000038
Synonyms: Hereditary mucoepithelial dysplasia; HMD
Parent terms: is a keratosis; is a syndrome; is a Skin Abnormalities; is a alopecia
Evidence codes: IAGP association of genotype and phenotype

Genes annotated directly (1):
- SREBF1 (sterol regulatory element binding transcription factor 1): IAGP from ClinVar; IAGP from OMIM; IAGP from ClinVar PMID:25741868
